GO0045580 regulation of t cell differentiation
Homo sapiens, miEAA, miRWalk GO mature

microRNAs (3):
- hsa-miR-192-5p
- hsa-miR-215-5p
- hsa-miR-335-5p
